Cholesterol
Homo sapiens, Harmonizome dataset dbGAP Gene-Trait Associations

Set type: trait
Association: gene-trait associations curated from genetic association studies
Measurement: genetic association by data aggregation from genome-wide association and other genetic association studies

Genes (268):
APOC1, LDLR, APOB, ZPR1, HMGCR, ABCG8, DOCK7, LDAH, SUGP1, TIMD4, ABCA1, GCKR, TMEM132D, HPR, PCSK9, FADS1, CELSR2, TOMM40, HLA-DRA, TOP1, SLC22A1, MAPKAP1, ZNF101, HNF1A, STIM1,
MTARC1, HNF4A, FAP, ST3GAL4, ABCG5, NPC1L1, PKP1, MACO1, NRG3, FRK, FUT2, GPAM, FADS2, FER1L4, SKAP2, MED12L, DNAH11, PLEC, TTC39B, MYLIP, ZYG11B, RAF1, DPP10, SLC25A51, FBN1,
PDE4D, EFCAB13, RAB3GAP1, GUCY1B2, HFE, CLMN, TRPS1, PHF20, PALLD, ROBO2, EVI5, SPTY2D1, IFIH1, CNTNAP2, SYT17, MAST4, PTGER3, SUSD4, OVCH1, ZNF804B, PTPRD, TTF2, CCDC174, STXBP4, BBS9,
DOK6, MCC, DGKH, PAMR1, CADPS, HECTD4, CTNNA3, PTEN, MRPL3, ATOSA, RBMS3, TSHZ2, MNAT1, IRAG1, LEMD1, SEMA5A, POLB, WDR72, NR1H4, OSBPL6, KCNK10, RIOK2, KLHL13, RASSF8, SPMIP4,
DOCK6, PDLIM5, MID2, SLC24A3, ARHGAP10, AFF3, MYO3B, TTC7A, PRDM16, ATP12A, DOCK4, ADAMTSL1, OPRM1, RNF150, ITPR2, ICA1, ZNF286B, ROR1, TLE2, LIMCH1, KCNMA1, PRKACB, PHTF2, MYO16, MIMT1,
KYNU, LGALS8, SGCZ, KSR2, ITGA8, ITPR1, APC, EGFLAM, TMEM131L, LRRC3B, GLIS1, PKNOX1, TSPAN5, PDGFRL, ZNF492, ZNF257, B4GALT1, POLR1D, PGM1, SSH1, GSG1L, ECPAS, LVRN, ANO3, GALNT14,
CYP2U1, LTBP1, SLC30A8, EDN3, SLIT3, SLC7A8, TNNI3K, MKLN1, EDA, ANGPTL8, STK10, AUTS2, MEGF11, MGAT4C, GRM1, CPO, RGS7, PRKCA, LMX1A, FSTL1, NRXN1, TEX36, CENPC, GNA12, TPCN2,
RSBN1L, SCUBE1, SLC25A21, WWC2, ADAM23, CCDC7, GCSAML, MYOM1, FOXN3, LHPP, RAPGEF6, WDFY4, FAM135B, OR51E1, ADIPOR2, TFPT, REV1, ACVRL1, GBP7, TENM2, TJP2, TEKT5, LARGE1, FAM163A, C1orf87,
LMBR1, MTSS1, NKAIN2, CDHR1, DMXL2, DAXX, ATP2B2, RPA3, TAPBP, VPS52, RPS18, CACNA2D4, SMR3A, PLEKHA7, TRHR, LINC03122, DNAH2, TTC28, OPCML, NPAS2, FRMD6, COG3, HHAT, DLGAP1, CCBE1,
MACROD2, PTPRT, OSBPL3, CLCNKA, POU6F2, OXTR, SGMS2, SYBU, ALDH7A1, ASTN2, PHACTR1, NUDT6, ADAMTS12, PHF21B, C3, IRAG2, ENPEP, RORA, TMPRSS15, TRAF3IP2, CHODL, ETFA, GCNT2, HAO1, COL25A1,
FAM107B, MTMR7, KIAA1210, LYRM4, FRMD3, AFTPH, FBXL17, ASPA, LRP2, KMT2A, FAM186A, WWOX, HIVEP1, IGSF21, NELL1, KLF6, FBXL7, KCNIP4
